Organism: Homo sapiens
Source: Harmonizome dataset CCLE Cell Line Gene Expression Profiles
Set type: cell line
Association: gene-cell line associations by differential expression of gene across cell lines
Measurement: gene expression by microarray

High expression (412):
PCDHB13, CRISP2, LOC339685, LOC339874, LOC100505811, KIF25, KRT79, TAS2R14, GFPT2, MTHFD2L, ARL2, ATG7, TRBV25-1, COG5, LOC100049716, CDCP1, TRIM39, KMT5A, IFNAR1, STC1, GCNA, LOH12CR2, LINC01465, PANX3, RSPH9,
LOC100129361, LPIN1, INGX, LOC100130938, TNFSF15, PAFAH1B2, MAGI1-IT1, ODAD1, LOC257396, DUSP18, TNIP1, ZC3H12C, LOC100128176, SF3B5, LOC100127974, DNAH14, IL1B, LOC100505478, KLHL42, HEATR9, SLC4A7, LOC100130428, CAPRIN2, TFDP3, LINC00460,
DDX53, ETFBKMT, LOC643085, BBS10, VEPH1, LOC100505592, PTPRN2, ARHGAP18, FNDC11, SNRNP35, SLC26A8, TRIP12, MAGEB2, TTC33, DHX16, IER3, CCDC90B, SBNO1, CCDC71L, HCG18, TAF7, SLC45A1, BET1, PCDHB15, EFL1,
PRKAA1, ETF1, ZNF226, SEC24B-AS1, FAM225A, C11orf65, L3MBTL1, GABRG2, TMEM35B, CUL2, CES1P1, BTG4, FOXJ2, KBTBD3, RILPL1, SERPINB2, AGBL2, OGFOD2, KCNJ5-AS1, TLCD5, SH3GLB1, FMNL3, DUSP5, JRKL, IL31RA,
CDK2AP1, QSER1, NBR1, ZNF883, CCDC91, ARHGEF12, LOC100505797, FLJ31104, IFT52, CYFIP1, ZNF624, EIF5B, NETO1, ERRFI1, EPHB6, TRIM52, LOC400692, C16orf95, FEZ1, PCDHB11, RASL10A, KHDC1L, GRM5, CREBL2, FBXO30,
UBLCP1, MS4A15, TRPT1, CXCL2, BCL10, MAGEB3, CD59, REM2, LOC100507547, LOC100507507, FBXL13, EREG, MYH15, SLC66A1LP, FAM66C, LRRC8C-DT, CFAP36, HORMAD2, MRPL52, ADTRP, MYO10, SOX30, ZNF470, CPXCR1, COQ10B,
KYNU, FLOT1, PIH1D2, TARBP2, ARMC12, GAGE1, RSPH4A, RAP2C, DOCK4, SCN11A, SSMEM1, KCTD21, SIN3A, DUS4L, HIVEP2, MMP9, USP35, IQUB, CBL, RAP2B, LINC00294, LOC401052, MISO1, MAP4K4, ARLN,
OGT, PURA, PCDHB7, C5orf58, BMAL2, FCHSD1, JARID2-AS1, MORN4, CLDN12, SERPINB8, FAM90A1, EXOC3-AS1, RYR1, ZNF311, LOC100272217, MMGT1, ALG10B, DNTTIP1, TCP11L1, SERINC3, NUDT7, CT83, KIAA1191, SH2D2A, C6orf58,
NUMB, MIF, PANX1, FNDC4, TIPARP-AS1, PTP4A2, OR2C3, IRF2BPL, CLIC1, HIGD2A, DNAJC18, BCAP29, LOC100506731, BTBD9, MIR100HG, EFCAB13, ZNF568, ZNF154, SNTG1, ZNF781, LRRC23, IL13RA2, LOC100506368, LOC100507600, PSMB5,
PPFIBP1, SLC5A12, NUDT5, CACNA2D4, MROH2B, RAB2B, KLRC3, PPP1R10, SETD3, TNIP3, CCDC82, KCTD19, DSCR8, LRRIQ3, PCDHB6, TBC1D32, VTI1B, ARHGAP42, NRG2, SMTN, PDZD11, MAMLD1, MAP3K12, MAP3K20, C1orf216,
AOC3, EHD4, EOMES, RPL13, VARS2, DENR, NOVA1, HPCAL1, RSF1, YBX3, ITGA2, DNER, THAP7-AS1, LOC401068, CCL20, SYCE3, LOC100505622, ADGRE2, GABBR1, BBS2, VNN1, H2AJ, LRIT1, FBXO33, LINC00189,
ARL14, LOC728613, TRPC1, METTL21A, TRPM6, BLID, ADARB2, ZNF274, LOC152225, ASB1, SH3KBP1, DNAJC21, LOC100507283, TIMP1, MAPKAP1, APCDD1L, IRGQ, ATG2A, PGBD4, DNM1L, MMP10, SUN3, AMN1, RPPH1, MYH16,
ANKRD50, ADAMTS6, ERCC1, SERPIND1, PNRC1, MMP1, PIGA, INSYN2A, IRAG1-AS1, ME3, CXCL3, LRTOMT, CLDND1, LRFN5, KLRC4, SYAP1, PTPN12, FRG1, RPS6KA6, CHMP2A, IFNGR2, CNOT4, B4GALT6, ZNF891, COXFA4L3,
ABCF1, AOC2, LOC100268168, TBL1X, CFDP1, GEM, FBXW11, ITGA10, STEAP1B, CD163L1, ZMYM3, LOC100506457, STARD6, ZFP69B, TMSB10, MOCS2, IL21, NFAT5, OR2B2, NAB1, TNFRSF10D, ERGIC2, MIR646HG, ODAD4, RMDN2,
LOC100506691, ARMC2, MAGI1, AASS, NUDCD2, PCDHB14, CASP4, CSTF3, USF3, PACRGL, HRH1, KCNH5, ROBO3, TUBAL3, PRORSD1P, CFLAR-AS1, PF4, ZNF501, ANKRD31, CPNE8, NKAPD1, H2BC21, NBAS, C22orf39, LOC100130691,
SH3BGRL3, UPK1A, RARS1, MRPL36, BBX, PLAC8L1, SPRY2, PEX39, PICSAR, FGFR1OP2, DIP2B, POLR2B, BTNL8, ANO3, SPRY4, FBXL14, ARHGAP5-AS1, EHD1, SCNN1D, RLIM, CCDC184, ZNF2, CUL5, CTBS, PDHX,
SPMIP8, MIR4500HG, BRDT, ZPR1, ZNF354A, PHLDA1, MTRFR, CYP27C1, RPTOR, TAFA4, HORMAD1, CPM

Low expression (247):
ABCF3, ZNF496, FGF21, TRA2B, MTG2, HNRNPF, SNX5, SHANK2-AS3, EIF2B5, POLDIP3, MRPS26, MRPL37, ZNF768, DNAJB11, PIGX, ZDHHC6, RNF180, SHMT2, NDST4, TREX2, TAOK1, MACROH2A1, PQBP1, SNRPB, DNAJB1,
PTPA, TNNI2, NLRP12, SCARNA17, NOP56, CREB3, PHGDH, MGME1, KIR3DL2, GCNT7, TOR3A, AP2M1, SPPL2C, RRP1, SPIDR, TSR2, FYTTD1, PSMF1, TPRA1, MRS2, SKA2, ITPA, SAMD11, LEAP2, POLDIP2,
DDX49, IGLV9-49, VSIG4, UBOX5, FOXRED2, CIAO3, IL17A, ADAMTSL3, MRPL47, DNAJC19, GOLGA6L2, ADSS2, PSMD2, RNF167, RORB, SMC1A, NAA60, TBC1D20, CASS4, TAS2R5, GATD3, ALG3, TMEM70, SLC25A11, HSD17B10,
GMNN, DRD5, POLR1D, KANK1, DRAXIN, RFC4, EIF4G1, PHYHD1, TRMU, NUBP1, WEE1, BTF3P11, RNF114, XPNPEP3, APEX2, SLC35A2, SUV39H1, C8B, MCCC1, C19orf47, PARL, ATP2A1, ZNF672, ARHGEF10L, DVL3,
PIGO, TDP2, PCLAF, LSG1, THEM6, SPINK1, ADNP, TMEM222, CDHR5, SLC25A10, MAZ, TNFRSF13B, LSS, PRR32, FMOD, SEPTIN4, NCOA4, SUN2, RRM1, NUDT16L1, APH1A, ANP32CP, ALDH18A1, MPIG6B, FDPS,
MGAT5B, RGS7BP, ATP5PB, XPO6, H4C7, MRPS34, GFUS, RHOT2, DNAJA3, CHAF1B, PKNOX1, SNN, KRT85, PRKG1, KCNJ11, H3C3, PCNT, MTX3, TNK2, SRP14, IDH3B, IRX1, KIF22, ACAP3, FSTL4,
CLN3, GGA2, SRD5A2, GDPD2, TBR1, EIF4A3, PTPRA, MYOM3, HAUS8, MDS2, DAB1, GPAA1, ACTL6A, SPNS1, ISG20L2, LOC100507330, LOC400958, TEKTL1, RANGAP1, RNASET2, PER2, HMGCR, VPS8, LGALS9, CELSR2,
ZFP57, TOGARAM2, HAMP, IL36A, RNF40, PCYT1A, PSTPIP1, PIGS, HNRNPDL, NDUFB5, PLXNB3, REPIN1, ATXN10, CD46, SH3BP2, OTUD5, FN3KRP, ZWINT, HOXD4, TMEM259, CDH20, MKNK2, MCM4, POLR3C, ARMC7,
C5AR2, ZDHHC8BP, NDUFV3, PXDC1, CCDC70, PRR14L, PGLYRP2, ABHD16A, ANKRD10, DAGLB, TAOK2, SGTA, OR1A2, DCTN5, ROM1, LOC285740, WDR53, GUCA2A, SNU13, HADH, NRF1, RHOBTB2, PUF60, BTN2A1, HSP90AB1,
CD2BP2, DTNBP1, CCDC61, MMAB, TREX1, KCNJ12, SLAMF9, POU3F1, PACSIN2, NSFL1C, JAML, SOX3, NEK9, FUS, POLE3, MRRF, FAM107B, PKMYT1, PYROXD2, ZNF3, ADAM30, NOTUM

Gene set: NCIH650
disease: bronchioalveolar carci- noma; non-small cell lung cancer (lung primary) (Cell Line Ontology, CLO_0008101)
